Organism: Homo sapiens
Source: ChEA3 tissue library, fibroblast
Content: genes co-expressed with the factor in samples of this tissue

Co-expressed genes (300):
RP3-481F12.1, RP11-221H10.1, RP11-587P21.1, RP11-384B12.2, RP11-526K21.2, MTND5P24, RP11-686D22.7, HMGN2P34, RP11-74D7.1, CYB5R5, POMGNT2, RP13-685P2.8, CASP9, RPL39P40, TGM3, LRP5L, PIGC, RP11-291O7.1, WNK4, CSTF1, ERV3-1, ZNF7, ARGFXP2, RP11-123K3.4, SLC35B1,
OR2B2, POLE3, FYTTD1, STK3, KCNJ14, AC016894.1, CNN3P1, NANP, SRIP2, RP11-58A11.2, TMCO4, CYB5AP4, AC007040.11, RP11-1060J15.3, TRIM32, C18orf54, LARP4B, RP5-1042K10.12, RP13-254B10.1, AMY2B, COX11P1, PELO, CCDC200, AGGF1P1, NDUFB4P1,
MPHOSPH10, XRRA1, RP11-553K23.2, RP11-453E17.4, FANCF, AGGF1P2, WI2-89927D4.1, ZNF559-ZNF177, RP11-956A19.1, DSTNP2, NUP58, ADH5P3, RINT1, ZNF211, SLMAP, SHPRH, ZNF37BP, C17orf107, CTD-2033A16.2, CTD-2583A14.11, RP11-83A24.1, MRPS9, CPLANE1, RP11-927P21.12, GPCPD1,
MAP6D1, ADAM20, CTD-2651B20.2, FAM76A, ZNF736P3Y, RP11-234P3.4, RP11-463C14.1, TDG, GTPBP4, UQCC4, TXNP6, RP11-489C13.1, CPT1C, RP11-91P24.1, MAPRE1P1, RRP12, RPL21P136, ST3GAL6, FOXR1, ARHGAP42P5, BTBD19, RP11-552E4.5, RP5-1132H15.3, RP4-756H11.5, RP11-237P21.1,
ATAD2B, ZNF547, RP11-395L14.17, DDX56, HMGB1P3, CR769776.3, ATP5MFP1, CR848007.5, TTK, NR2F2, CRBN, RP11-805L22.2, RP11-3K24.3, CEACAM8, FDPSP7, TRGVB, ZNF718, NKAPD1, TOP3B, ZNF546, ZNF189, CCDC77, NDUFS3, CNTRL, FAM47E,
RP11-96J15.2, AC002398.9, MTND2P9, TRAPPC13, BP-2171C21.6, AP000936.5, TRPM6, ELL3, BLVRA, RSPH10B2, FTLP6, RP11-336N8.2, RP11-175B9.2, TBK1, NIP7, RSPH10B, IRF5, CYRIB, PRUNE1P1, IMMP1LP1, FAM9C, AOAH, HMGB1P37, SH3GL3, UTY,
SSX3, WWP2, ZHX1-C8orf76, MRPS6, SLC26A8, ZNHIT6, WNT9B, PRR19, OOEP, TMPRSS11BNL, RP11-480I12.9, ANKMY2, RP11-567M21.3, AC016549.1, NFE2, AAMDC, RNPC3, RP11-716A19.3, MTND4LP1, ZBED11, PEX11B, TASL, GTF2IP11, DUSP5, IL10,
YY2, ARRDC5, TMBIM4, ZNF569, ZNF248, CYP2C9, RPS11P6, NOS2P3, BTBD6, AKAP19, DUXA, SLC24A1, FBXW11P1, UBE2W, MRPL36, DEPDC4, EDRF1, RAB41, NAT1, RP11-5N19.3, MYO5A, SEC14L1P1, RPS11P5, KBTBD3, ST6GALNAC2,
AHI1, MIOX, TMIGD2, CEACAM22P, TSLIG3C, MUC17, ZFP14, TMEM105, ZNF529, SDHAP1, GARRE1, RP1-180M12.1, PDE1B, ZNG1B, PIGHP1, HSPE1P10, SHOC1, MTO1, LECT2, HSD17B7P2, RP11-176H8.1, UXT, RP11-235E17.2, FRRS1L, C3orf38,
AF224669.3, ODF2L, GRAMD4P7, LRRC34, AL049758.2, RP11-40G16.1, TAF8, GHITM, IGHVII-30-43, EIF3E, MTERF1, CABYR, RP11-249C24.12, AL356289.1, STAP2, YWHAQP5, PRORSD1P, USP26, ADAD2, HDDC2, RP1-203P18.1, CCDC150, CYP4F8, ZNG1A, ZNF549,
CDAN1, RPSAP67, OLA1P3, TERB1, CRTAM, CYP4F62P, C4BPB, PTPN7, AC090154.1, AC156455.2, ITGA2B, RP11-294O2.1, RB1CC1, CTSW, AC131263.1, RP11-327P2.7, CHKB, HAMP, LCA5L, RP4-701O16.5, NLRP11, EIF3EP2, GP6, TRPM8, ZNF655,
RPL36AP10, ZNF157, NFYB, EPS15P1, CFAP141, VEGFC, RPS6KL1, POU5F1B, SLIT1, GUSBP10, LCN15, AC133141.1, CCL22, OR10V3P, MIP, RPL35AP3, VDAC1P4, RPL23AP16, PLEKHB2, SMIM14, DIRAS2, MAP4K1, ZNF45, PTH2R, PPM1A

Transcription factor: ZNF433 (zinc finger protein 433)
